Organism: Homo sapiens
Source: Enrichr
Each entry lists genes read from a pathway figure of a published paper.

GCGR, GC, SGK2, SGK3, SGK1 (PMC3192861 F10)
TBK1, TRAF6, TAB3, TAB2, TANK (PMC3193242 F7)
MAVS, TBK1, IRF3, IRF7, TLR3 (PMC3193288 F1)
GPX1, RELA, MT3, CYP2E1, RELB (PMC3193400 F2)
CD40, ATM, TRAF2, CRIPT, TLR4 (PMC3193404 F1)
BCR, RELA, CD40, LTBR, RELB (PMC3193406 F1)
SRC, STAT1, STAT3, GRB2, MTOR, JAK2 (PMC3670000 F2)
MARCHF1, MYD88, CD40, IRF3, BTK, TLR4, TLR3 (PMC3193487 F1)
BCL2, ALG13, ULK1, AMBRA1, ATG7, ATG5, ATG12 (PMC6893734 F6)
RCAN1, XBP1, BCL2, TRAF2, ATF6, ATF4 (PMC3193940 F2)
NIN, FER, CTNND1, UCN3, MGAT3, AKAP6, RANGAP1 (PMC3194179 F2)
TFEB, ATM, HMGB1, 1600014C10RIK, C19orf12, MID1, SHE (PMC6875203 F3)
IL6, PPARA, LBP, CD14, TLR4 (PMC3196095 F6)
STAT1, STAT3, MAOA, CD36, TYR, HCK, JAK2 (PMC3196116 F10)
MLH1, MSH3, MSH2, PMS2, ATR (PMC3196888 F8)
MST1, PTEN, IGF1, FGFR3, IGF1R (PMC3197200 F2)
IRS1, IRS2, LBP, CD14, MMP9, TLR4 (PMC3198061 F3)
MC2R, HNF4A, FSHR, PPM1J, EWSR1, PPP1R10, TRAF2, RNF4 (PMC3198893 F5)
XBP1, BAX, TRAF2, ATF6, EIF2A, ATF4 (PMC7890234 F1)
IRS1, BAD, BAX, PTEN, RICTOR, PDK1, FOXO1 (PMC3515332 F1)
RAD51B, CHEK2, FANCA, ATM, CDK12, BRCA2, PALB2 (PMC7269828 F1)
CA3, PSD, RIC8A, EGF, NR1I3, CA1, RGS14, HRAS (PMC3200485 F2)
EBP, SC5D, LSS, DHCR24, DHCR7 (PMC3951797 F6)
SHH, SMO, FAS, PTCH1, GLI2, GLI1, TLR3 (PMC3201973 F9)
PIGQ, GAPDH-PS15, DLD, GALM, HADH, GAPDH, GCDH, GPI (PMC3202514 F1)
CD86, CD40, APC, CD70, CD80, CD28, BTLA, ICOS (PMC3203219 F1)
DDB2, PCNA, ERCC1, POLE, XRCC1, POLK, XPC, LIG3 (PMC3203325 F2)
TLR2, HDAC3, JUN, SENP3, TLR4 (PMC3203674 F1)
CXCL10, CXCL9, CD4, IFNG, ICAM1 (PMC3203691 F3)
MAVS, TBK1, IRF3, TRAF3, IRF7, TANK (PMC3203699 F8)
PPARA, CDK6, TERT, CDK4, E2F1, E2F2, E2F3 (PMC2756491 F8)
MYD88, TRAF6, IRF3, IRAK1, TLR7, MTOR, PDC (PMC2781822 F2)
GAL, CERS5, SMS-PS, CERK, SMS, CERS1, CERS2, CERS3 (PMC3205276 F1)
MVP, IFNG, ULK2, ULK1, MTOR, ATG14, VASP (PMC3205612 F1)
TRA, SRI, VILL, OGT, RHD, MAFA (PMC3205681 F2)
IMPACT, IRS1, RHEB, MTOR, ATG13 (PMC3205804 F2)
CPB2, MB, SERPINE1, SERPINF2, PLG, CFB (PMC2989686 F4)
APP, BDNF, HTT, HAP1, NGF (PMC3206090 F2)
APP, GSK3B, HTT, IGF1, PSEN1, TSC2, TSC1, MTOR (PMC3206090 F5)
MAG, CNTF, RHEB, PTEN, TSC2, TSC1, LPA, LINGO1 (PMC3207219 F1)

Collection: PFOCR Pathways 2023
